microRNA family: miR-485-5p/1962
Species: Mus musculus
Database: TargetScan Mouse
Method: predicted from conserved seed matches in 3' UTRs; 8mer sites are usually the strongest, then 7mer-m8 and 7mer-A1

Predicted targets whose best site is 7mer-1a (29):
- Srr (serine racemase)
- Syt2 (synaptotagmin II)
- Secisbp2 (SECIS binding protein 2)
- Naa15 (N(alpha)-acetyltransferase 15, NatA auxiliary subunit)
- Slc25a44 (solute carrier family 25, member 44)
- Naa11 (N(alpha)-acetyltransferase 11, NatA catalytic subunit)
- Clta (clathrin light chain A)
- Sema3b (sema domain, immunoglobulin domain (Ig), short basic domain, secreted, (semaphorin) 3B)
- Cmtm4 (CKLF-like MARVEL transmembrane domain containing 4)
- Grk5 (G protein-coupled receptor kinase 5)
- Gprin3 (GPRIN family member 3)
- Pcgf3 (polycomb group ring finger 3)
- Taf1d (TATA-box binding protein associated factor, RNA polymerase I, D)
- Cldn12 (claudin 12)
- Dpysl3 (dihydropyrimidinase-like 3)
- Ttc9c (tetratricopeptide repeat domain 9C)
- Polr3d (polymerase (RNA) III (DNA directed) polypeptide D)
- Fam199x (family with sequence similarity 199, X-linked)
- Slc38a1 (solute carrier family 38, member 1)
- Tpd52l2 (tumor protein D52-like 2)
- Xrn1 (5'-3' exoribonuclease 1)
- Slc1a3 (solute carrier family 1 (glial high affinity glutamate transporter), member 3)
- Eloa (elongin A)
- Tmem178 (transmembrane protein 178)
- Crot (carnitine O-octanoyltransferase)
- Nufip1 (nuclear FMR1 interacting protein 1)
- Tut7 (terminal uridylyl transferase 7)
- Prune1 (prune exopolyphosphatase)
- Abhd17c (abhydrolase domain containing 17C)

Predicted targets whose best site is 7mer-m8 (178):
Glis3, Lifr, Ccar2, Hyal4, Dph1, Gm53, Cttnbp2nl, Gdf11, Ddx19b, Cnih2, Slc23a2, Pank3, Gpt2, Ubap1, Gfra3, Grin1, Tmem151a, Rtn4rl1, Plxnc1, Pigb, Dmtn, Rbpms, Hrob, Asb10, Vti1a,
Dnaja3, Slc41a1, Sptb, Unc5b, Klf13, Chd9, Thtpa, Sptlc2, Lpp, Pakap, Ppfia4, Tnk1, Dcaf7, Spout1, Ino80, Otud7a, Snph, Bmpr1a, Zfhx4, Onecut1, Otof, Zfp91, Pfn4, Zfp740, Gpr3,
Eps8l1, Syn1, Nelfe, Nova1, Dpcd, Tuba4a, Tspan18, Celsr2, Ythdc1, Hspb7, Plekha1, Amer1, Tuft1, Chpf, Tor1b, Brd4, Ttyh2, Rc3h1, Des, D430041D05Rik, Tex261, Tgm2, Peli3, Hmga2, 3110018I06Rik,
Itgal, Tom1l2, Rgs14, Abcf2, Phf21a, Ankrd52, Camk2n2, Kif26b, Mxd1, Elmo2, Lingo1, Nod2, Fkbp4, Plcb3, Mga, Exoc3l2, Shisal1, Ark2c, Man1a, Src, Upf2, Carhsp1, Sema4g, Oxsr1, Ubiad1,
Peg10, Rccd1, Pten, Zfhx2, Ric1, Tbc1d25, Tmem214, Actr1a, Aamdc, Nrf1, Wdr1, Cdk18, P2rx5, Kcnj11, Trim3, Ldb1, Lzts3, AB041806, Crhr2, Slc39a5, Zdhhc8, Zdhhc5, Vangl1, Apoa5, Loxl1,
Cd79a, Strbp, Fbrs, Cdr2l, Arhgap32, Lmx1b, Naga, Efnb3, Smyd3, Mctp1, Bcas3, Cep85, Dvl3, Gm11437, Hdac5, Mef2d, Ttc28, Nbea, Rnf214, Calhm2, Zbtb39, Pea15a, Tmed8, Abhd2, Txlna,
Ermap, Sox12, Fam53c, Wdtc1, Repin1, Nt5dc3, Cxcl9, Itk, Maf, Abtb2, Evi5l, E2f2, Zfp385c, Rgp1, Adcyap1r1, Lrrc7, Gm15557, Arfgap2, Esrrb, Klhdc10, Atxn1l, Slc16a2, Wnk3, Emc10, Kdsr,
Rapgefl1, Epn2, Tafa3

Predicted targets whose best site is 8mer (221):
Chic1, Dgcr8, Mdga1, Ttbk1, Zbtb20, Ppargc1a, Stx5a, Cd34, Mgst3, Glmp, Cadm2, Tmem181a, Ago1, Gars1, Mrps25, Evx2, Rho, Atxn7l3, Ccdc42, Rnf146, Elovl6, Zbtb40, Adamtsl3, Mkln1, Ssh2,
Ccdc93, Slc25a32, Orai3, Mpz, Atg16l2, Gucy2f, Smg1, Fkbp8, Rab8b, Dlk1, Fam149a, Kmt2e, Bahd1, Clec16a, Iqsec1, Jund, Npcd, Sbk1, Slc22a23, A730020M07Rik, Pcbp3, Trdmt1, Eif6, Bace1, Pcif1,
Scube3, Prlr, Add1, Cabp2, Dpagt1, Msrb1, Plxna4, Vamp3, Trim62, Dag1, Gatb, Smagp, Stk10, Hs3st1, Naa80, Igf2bp2, Lrrc71, Ajap1, Sh3pxd2a, Plxna3, Stimate, Agrn, Ninj1, Bnc2, Tomt,
Cry2, Mllt3, Ywhag, Pitx2, Gabrp, Acer2, Cdx1, Dand5, Ccdc71, Pnma8a, Tardbp, Pcnx1, Hoxa6, Tmem151b, Lhx4, Vac14, Rora, Rbp1, Pde3a, Hpcal4, Mcpt1, Zmat2, Sgsm2, Nkain4, Otud5,
Snx21, Slc24a4, Tnpo2, Zfp202, Lxn, Mxd4, Mpi, Tcta, Vps26a, Qsox1, Alg11, H2al1m, Fbxo3, Nsmf, Tstd2, Pacs1, Drgx, Map3k3, Shisa4, Cap2, Ctdnep1, Rab11fip3, Ppp1r14d, Plec, Etnk1,
Rapgef1, Elof1, Atosb, Srpk1, Prdm11, Slc39a14, Oprl1, Pax3, Dnase1l3, Lypd6, Slc25a25, Apoe, Tef, Rnf26, Arl2bp, Cand1, Atxn7l3b, Phaf1, Atoh8, Celf1, Tmem200b, H2al1k, Rara, Vash2, Gabrb3,
Nynrin, Strn4, Mrgprf, Zswim6, Crb1, Hes3, Cbln3, Tub, BC051076, Lyl1, Ncoa5, Rd3, Msi2, Gmfg, Pdk3, Scn11a, Pou6f1, Tespa1, Pacs2, Slc37a2, Inafm1, Exd2, Pak1, Plekhm3, Mapkapk2,
Dusp23, Arl10, Tapt1, St8sia2, Sf1, Slc6a18, Cacnb4, Faf2, Tmem87b, Hic2, Ctdsp2, Mgat5b, Rab3c, Lingo2, Itpkc, Bhlha15, Plod3, Syngr4, Nptxr, Sec16a, Clic5, Nmt1, Socs7, Adipor2, Sox5,
Kcnq3, Upk1b, Kif1c, Mcl1, Ipcef1, Dnm1, Tmem38a, Lamtor1, Lrp4, Fbn1, Onecut2, Elp6, Smurf1, Nrg2, Cd46, Scn10a, Erfe, Slc25a27, Ksr1, Cops7b, Nnt
